PD233162
Homo sapiens, Probes & Drugs

Targets (8):
- KMT2A (lysine methyltransferase 2A): biochemical pActivity 4.65
- L3MBTL1 (L3MBTL histone methyl-lysine binding protein 1): biochemical pActivity 4.7
- MAPT (microtubule associated protein tau): biochemical pActivity 5.3
- MCL1 (MCL1 apoptosis regulator, BCL2 family member): biochemical pActivity 5.24
- MEN1 (menin 1): biochemical pActivity 4.65
- POLB (DNA polymerase beta): biochemical pActivity 4.85
- RORC (RAR related orphan receptor C): biochemical pActivity 8.05
- TDP1 (tyrosyl-DNA phosphodiesterase 1): biochemical pActivity 4.05
